LEF1 (lymphoid enhancer binding factor 1)
Homo sapiens, ChEA3 tissue library, prostate

Content: genes co-expressed with the factor in samples of this tissue

Co-expressed genes (300):
ID4, SCGN, NSG2, PCDHB7, TRGV9, GRIA2, SLC4A10, CYP4F32P, ZNF614, LRTM2, CACNA1B, EN1, HLA-DRB9, PCDHB8, ZNF608, RP11-570J4.1, GPR149, CAMKV, GUCY1B1, CA10, AC103563.3, CTNND2, AIRE, VSTM2A, NAALAD2,
AC103563.2, RP11-570J4.2, RNASEH1P2, IGHV3-35, IL17RD, RNASEH1P1, RP11-218E15.1, GRIP2, FSTL5, IGHVII-44-2, AC008268.2, AC136616.1, ATOH8, SAMD11, IGHV3-47, ARMH4, SLC6A10P, IGHVIII-38-1, INA, PCDHB15, IGHV7-40, ZNF615, OR4N4, LOC102724560, AC103563.4,
TSPY8, ADGRL2, MAGEA11, XKR7, KIAA0408, DSCR4, TSPY9, DHRS2, GRIA4, FREM3, TSPY4, RP11-294C11.3, NOTCH2P1, PAX7, SCARB2, RP11-846F4.14, CDH18, DSCR8, CBLN2, TDRD1, MDK, CTC-360J11.4, AC171558.1, RP11-104C4.6, FAM30C,
RAB39A, RP11-1360M22.2, RP11-344E13.1, AC073464.11, USP9YP33, RP11-197B12.1, BTNL2, SPEM1, GTF2IP1, AP001425.14, RP11-294C11.9, SNX18P14, PCDHB4, IGHVII-1-1, IGHVIV-44-1, CTD-2005D20.1, ROBO2, ADAM6, ZNF725P, SOWAHD, PCDHB18P, MEX3A, IGHD3OR15-3A, IGHD3OR15-3B, PCDH7,
ITM2A, PCDHB10, MRPL48P1, AC073464.7, CHRNB2, AMER3, PCDHB3, RP11-810K23.6, HGFAC, PCDHB11, TSPY10, SEMA5A, CA8, MRAS, ZSCAN31, FOXA1, USP9YP36, VCAN, IGHV3-41, SLC25A15P4, DDAH2, CATSPERT, CRHBP, IGHVII-46-1, KRT17P4,
C3orf80, RP11-294C11.11, HOMER2P1, TPM3P6, TLE1, IGHD2OR15-2A, IGHD2OR15-2B, ZNF734P, SLC17A4, USP9YP31, SSR2, CTDSPL, RNASET2, KIF5A, CBR4, RP11-548K12.8, SHISA8, CACNA2D3, IGHVII-30-1, APELA, DLX3, RP11-746M1.2, S100Z, OR4N2, ZNF876P,
SPEM2, AB019438.66, RETREG1, RP5-966M1.6, TSPY7P, C20orf204, RP11-1109M24.12, PCDHB14, LRRN1, PWWP3B, VWA2, CTTNBP2, PAIP2B, RP11-548K12.4, ZNF502, ZNF649, GATA2, IGSF9, PIK3R1, GLRB, FZD3, TDP2, TOP2B, CH17-212P11.5, UNC79,
ZNF718, CCDC110, PCDH19, PABPC5, OR4N3P, CAPN5, LRRC31, CDY18P, RP11-67H24.1, EPCAM, ASCL1, FAM171B, NRXN1, PCDHA11, STIM2, GPR160, C5orf47, ADH1C, DRD2, GZMK, IHH, IGHV3-42, PCBP4, AC006115.6, CD8B,
RAB11FIP4, ZFTA, BRD8, CDY19P, PCDHB13, KMT5B, TCEA3, HMGB1P35, SMARCC1, CH17-60O17.6, TPPP, MCRIP2P1, NBPF7P, IGHVII-31-1, GOLGA6L16P, TMEM191B, MARK2, RPL12P22, P4HB, CD96, HRH2, STPG4, GMCL1, KDM3B, DKK2,
STBD1, CNTN3, NRROS, PLA1A, KCTD16, CTD-2124B8.2, KRTAP5-2, ANKRD18DP, STT3B, SLC22A16, AHRR, ERBB4, PCDHB2, SETMAR, ACTR6, TRAPPC11, RFPL4A, OLFM1, SP140, MTCO1P47, KIAA0319, PCDHB5, SERPINA7, LY6L, SYTL2,
C1orf198, GOLGA6L11P, CALML5, KCNK13, GHRL, IGHV3-33-2, GUSBP4, PAX5, CIDEC, GTF2IP8, PYGO2, RAB3C, CXXC4, DLX1, GYPE, MTURN, CH17-13I23.3, FAM47E-STBD1, C3orf86P, BTLA, NPY6RP, LEFTY2, SRMS, SRGAP2, CD200R1,
ITGB5, IGHV3-37, TMEM150C, DAZ4, RP11-788A1.1, CTD-2533K21.3, GZMA, PAPSS1, FAM30B, RHOBTB3, NCOR1P3, SKIC3, RPL23AP32, NCOR1P1, MAN2A2, RNF175, SNRK, CFAP90, XXBAC-BPGBPG24O18.1, SHOX2, GTF2IP6, IGFBP7, TMEM178B, ID3, RP11-260A9.1
